oxalate transport
Bos taurus, Gene Ontology annotations

The directed movement of oxalate into, out of or within a cell, or between cells, by means of some agent such as a transporter or pore. Oxalate, or ethanedioic acid, occurs in many plants and is highly toxic to animals.

Identifier: GO:0019532
Synonyms: ethanedioate transport; ethanedioic acid transport; oxalic acid transport
Parent terms: is a dicarboxylic acid transport
Aspect: biological process
Evidence codes: IBA biological aspect of ancestor; IEA electronic annotation; ISS sequence or structural similarity

Genes annotated directly (3):
- SLC26A11 (solute carrier family 26 member 11): involved in, ISS
- SLC26A5 (solute carrier family 26 member 5): involved in, IBA
- SLC26A7 (solute carrier family 26 member 7): involved in, IBA; IEA

Genes annotated directly: involved in, IEA (5):
SLC26A10, SLC26A2, SLC26A3, SLC26A4, SLC26A8
